Set: Human immunodeficiency virus 1 p66 subunit (gene: gag-pol)
Species: Homo sapiens
Database: Enrichr library Virus-Host PPI P-HIPSTer 2020
Set type: human proteins that interact, or are predicted to interact, with a virus or viral protein
Resource: http://phipster.org/

Genes (23):
PPIA LILRB1 HLA-DRA FN1 YWHAE HSP90AA1 PSIP1 YWHAZ KIR3DL1 B2M EP300 ESR1 HLA-E APP CPSF6 ERVK-8 YWHAB RANBP2 GRB2 TRBC2 YWHAG VCAM1 ELAVL1
